Organism: Homo sapiens
Source: GenCC gene-disease validity submissions

Genes (1):
- PKD2 (polycystin 2, transient receptor potential cation channel): limited (autosomal recessive, Ambry Genetics); strong (autosomal dominant, Genomics England PanelApp); strong (autosomal dominant, Labcorp Genetics (formerly Invitae)) PMID:9326937 PMID:10615132; strong (autosomal dominant, PanelApp Australia) PMID:11854751

Disease: polycystic kidney disease 2
Identifier: MONDO:0013131
